Organism: Mus musculus
Source: Enrichr library Allen Brain Atlas
Set type: genes expressed above or below the brain average in a brain structure
Resource: http://www.brain-map.org/

Up-regulated or higher (301):
Mphosph6, Slc13a2, Hunk, C1ql2, Lag3, Slc9a2, Siral2, Nars2, Abca8b, Cacng8, Nr3c2, Smarcd2, Pou2af3, Entrep2, Sipa1l3, Tmeff1, Zdhhc23, Clock, Pde11a, Tceal5, Slc44a5, Otub2, Traip, Ngf, Arhgap39,
St6galnac3, Cldn23, Crlf1, Ramp1, Echdc2, Foxn2, Akap13, Btbd3, Raver2, Mcm6, Ptprg, Bcl11b, Ndufaf3, Camk1g, Lct, Caln1, Snx25, Ca12, Skap2, Nrp1, Ppp4r3b, Dusp4, Man1a, A1cf, Trpc4,
Arhgef26, Flad1, Efna1, Cd68, ZNF648, Epha7, Etv5, Trpc5, Pfkfb2, Slc1a1, Ddx54, Pibf1, Cpox, Podnl1, Cnih2, Slc50a1, Pip5k1b, Sh3bp5, Chrd, Cstf3, Dsp, Pkp2, Galnt17, Pabpc5, Xrcc6,
Tmem200a, Zfp90, Myadm, Arl15, Ptx3, Rxfp1, Hebp1, Fyn, Lrtm1, Thyn1, Sstr4, Fyco1, Nudt16l1, Alox12b, Mtmr1, Dhx33, Rpusd3, Htr4, Rgs3, Fancg, Npr3, Tnrc6c, Tdo2, Rras2, Plekha2,
Cdh20, Cebpa, Spink8, Ddx25, Kit, Fem1a, Rpl22, Fibcd1, Fancd2, F7, Elk1, Dscaml1, Chl1, Gng10, Plxna2, Vps13c, Rab8b, Phf7, Med24, B3galt2, Lysmd4, Ncbp1, Gtf2h4, F2rl1, Coq8a,
Sorbs1, Hsh2d, Cblb, Tle1, Dio3, Iqgap2, Zfpm2, Pola2, Gabra2, Plpbp, Ust, Zhx1, Ash1l, Ugt3a1, Tmem150c, Tnfrsf25, Gosr1, Slit3, Cdh9, Fras1, Cnot7, Ppfia2, Ctsg, Gmip, Ndst1,
Cbr4, Fbf1, Cpsf4, Cnksr2, Cnih3, Kcnj6, Zdhhc7, Gpd2, Chrna5, Smoc2, Rchy1, Pcdh20, Mmd2, Dab1, L3mbtl3, Ypel1, Palmd, Dock4, Rgs14, Lrfn2, Gpn1, Grin2a, Cpsf6, Thbs3, Opn4,
Parvg, Ptges3l, Slc39a11, Foxg1, Dars1, Zxdc, Zfp830, Insig2, Slc4a7, Arpc5, Snrnp40, Med12, Grp, Bmal2, C21ORF91, C12ORF57, Ndst4, Pcsk5, Ptpru, Extl1, Tnfaip8l3, Pdlim1, Rasl10a, Dzip3, Gabrr2,
Zfp593, Dapk1, Neurod6, Sowaha, Tmem74, Pdcd5, Kctd12, Coq4, Wdr13, Tnpo3, Brd7, Ubxn2b, Slc2a9, Rspo2, Gpc4, Tut7, Runx2, Sec16a, Zfp260, Dusp19, Nfkbiz, Siglecg, Gmppb, Gpkow, Drd5,
Zbtb20, Gtf2h5, Snx5, Dtwd1, Ccn3, Tle3, Celf5, Ptpdc1, Cobll1, Il12a, Pole4, Chst8, Fcrl1, Vwa3b, Cttn, Aasdh, Egln3, Cyp8b1, Cpt1c, Ncor1, Pcgf6, Mios, Fn1, Thap11, Shisa6,
Mapk7, Zbtb16, Ndst3, Id3, Dppa5a, Notum, Spsb2, Il1r1, Zhx3, Mas1, Adcy9, Tmem232, Vipr1, Apex1, Gabra5, Osbpl6, Kpna3, Colgalt1, Slc52a2, Epha6, Rbm22, Fbn2, Gpr21, Ksr1, Bhlhe40,
Smyd5, Lxn, Depdc1b, Spib, Matn2, Hcn1, Slc26a4, Slc14a2, Glis3, Ern2, Zranb3, FLJ22184, Ipo11, Rsf1, Crim1, Thpo, Lyst, Fezf2, Arhgap12, Dgkg, C11ORF97, Mindy3, Zbtb33, Trdmt1, Ablim3,
Gpr161

Down-regulated or lower (300):
Abat, Abcc12, Abhd10, Acly, Actr5, Acyp2, Adhfe1, Adora3, Agtrap, Akap12, Akna, Aldh1a2, Aldh1l1, Aldoa, Amy2b, Ankfn1, Ankrd34c, Ano10, Ano6, Anxa5, Arhgap36, Arhgef15, Arhgef40, Asl, Atg5,
Atoh1, Atp11a, Atp1b4, Avil, Baiap3, Bbc3, Bcl2, Bean1, Bhmt2, Blvra, Bpnt2, C15ORF26, C16ORF54, C3ORF67, C4ORF36, C6ORF118, C9ORF116, Ca14, Cacna2d2, Cacng4, Cacng5, Calb2, Camk2d, Cast, Ccdc81,
Ccm2, Ccr2, Cdh23, Cdh7, Cdr2, Clcn5, Coch, Col15a1, Col16a1, Col24a1, Cpsf2, Cst8, Ctnna3, Ctnnal1, Cux2, Dck, Ddr1, Ddt, Deptor, Dgat1, Cit, Dhrs13, Dnmt3a, Dnmt3b, Dock11,
Dok7, Dynlt4, Ece2, Edil3, Endog, Enpp2, Epha8, Ephb1, Erg, Esrrg, Fa2h, FAM127A, FAM127C, Fam149a, Fam20c, Fbxl13, Fbxo3, Fdps, Fgf23, Fgfr2, Fhod3, Flywch2, Fnbp1, Foxj1, Gabrg1,
Gabrq, Gadd45b, Galnt12, Galntl5, Gjc3, Gjd4, Gk2, Gkap1, Glb1l, Glra1, Gmnn, Gpr139, Gpr153, Gpr6, Gpx4, Grhl2, Gria4, Grid2ip, Grip2, Gtf2a1, Gtf2ird1, Hcn3, Hhatl, Hjurp, Hjv,
Hmgb4, Hoxa3, Hsf4, Hspa13, Idh2, Insig1, Iqcf1, Isl1, Isyna1, Itga10, Itga3, Itpk1, Jund, Kcnj10, Kcnj14, Kctd9, Kif13a, Kif5a, Klhdc8b, Klk6, Krt26, Kyat1, Lamp1, Lfng, Lhx5,
Lingo4, Lrch1, Lrig1, Lrp2bp, Lrrc10, Lrrc8a, Ltbp3, Mab21l1, Ebf3, Marchf8, Mbip, Meox2, Metrn, Minar1, Mmp15, Mmp27, Mmp7, Mrpl19, mt-Nd3, Mtx2, Musk, Myo10, NAT6, Nfatc1, Nfkb2,
Nhlh1, Nod1, Nova1, Nrg4, Nt5dc1, Omg, Or10v1, OR7A17, Otp, Pacc1, Pacs2, Pacsin3, Padi2, Pank2, Pappa, Pappa2, Pbx3, Pcsk6, Pdgfrl, Penk, Pgpep1l, Phactr4, Pip5kl1, Pla2g6, Plaat1,
Plbd2, Plcb4, Plcxd2, Plin3, Plk3, Plod1, Pnma5, Poc1b, Podxl2, Ppp4r1, Ppy, Prdx4, Prkca, Qdpr, Rasa4, Rcan2, Rec8, Resp18, Ret, Rhog, Rims3, Rinl, Rnd1, Rrad, S100a6,
Sack1e, Samd4, Samhd1, Scg2, Scn10a, Scn4b, Scrn1, Sdc2, SERPINB1, Sesn3, Sfrp2, Sgo2a, Spp1, Sgsm1, Sh2b2, Sit1, Slbp, Slc18a2, Slc1a7, Slc25a25, Slc38a2, Slc4a2, Slc8a3, SLCO1B3, Sox13,
Sparc, Spata20, Spata9, Spock1, Srebf1, Steap2, Stxbp1, Sv2c, Tacr1, Tapbp, Tceal7, Polk, Tfpi, Tigd4, Timp1, Tjp3, Tkt, Tm9sf4, Tmem145, Tmem39a, Tmem41b, Tmem45a, Tmtc4, Tnni1, Tnrc6a,
Tpcn2, Tpo, Trex1, Tspan17, Tspan4, Ttc39a, Ttf2, Tuba1b, Ubr4, Ugt8a, Uts2, Vasp, Vegfb, Vwa5b2, Wbp2nl, Wdfy4, Zbtb7b, Zdhhc22, Zfhx3, Zfp276, Zfp521, Zfp608, ZNF205, ZNF804B, Zscan29

Set: molecular layer of S
